Organism: Caenorhabditis elegans
Source: WormEnrichr library Coexpression Predicted GO Biological Process 2018
Set type: genes predicted for the term from their co-expression with genes already linked to it

Genes (30):
F44B9.8, gfl-1, sun-1, ZC434.4, rad-51, F40F8.11, dscc-1, eri-1, metl-1, usp-46, nse-4, fsn-1, ari-1.4, ifet-1, mdt-20, psf-2, apc-10, orc-5, slx-1, ssup-72, psmd-9, sut-6, tbp-1, mex-6, prp-18,
psf-1, ccnk-1, plk-1, fem-3, pgs-1

Gene list: nuclear polyadenylation-dependent rRNA catabolic process (GO:0071035)
